Curated Gene Ontology annotations of one organism
Evidence codes: IDA direct assay

host cell cytoplasm (cellular component, GO:0030430)
- Q6TV08 (11 kDa protein): located in, IDA PMID:19861680

host cell nucleus (cellular component, GO:0042025)
- NS (Initiator protein NS1): located in, IDA PMID:19861680

symbiont-mediated activation of host apoptosis (biological process, GO:0052151)
- Q6TV08: involved in, IDA PMID:19861680

Organism: Human parvovirus B19
